Organism: Homo sapiens
Source: miEAA, GO Annotations indirect mature

microRNAs (3):
- hsa-miR-1229-3p
- hsa-miR-124-3p
- hsa-miR-187-3p

microRNA set: DNA damage response, signal transduction resulting in transcription (GO:0042772)
